increased susceptibility to dystrophic cardiac calcinosis
Mus musculus, Mouse Genome Informatics, Mammalian Phenotype annotations of single-gene genotypes

more likely to be stricken by dystrophic cardiac calcinosis

Identifier: MP:0002839
Synonyms: decreased resistance to dystrophic cardiac calcinosis
Parent terms: is a dystrophic cardiac calcinosis

Genes whose perturbation gives this phenotype (2):
- Abcc6 (ATP-binding cassette, sub-family C member 6): Abcc6<rs32756904-T>/Abcc6<rs32756904-T> PMID:11526197; Abcc6<Dyscalc1-DBA/2J>/Abcc6<Dyscalc1-DBA/2J> PMID:12115029; Abcc6<Dyscalc1-C3H/HeNCrl>/Abcc6<Dyscalc1-C3H/HeNCrl> PMID:16705021
- Mmp9 (matrix metallopeptidase 9): Mmp9<tm1Tvu>/Mmp9<tm1Tvu> PMID:18332263
